Hypercholesterolemia, Familial
Homo sapiens, Enrichr library DisGeNET

Set type: genes associated with a disease
Resource: https://www.disgenet.org

Genes (153):
ABCA1, ABCB1, ABCG2, ABCG5, ABCG8, ACE, ADIPOQ, ADRB3, AGO2, AGT, AGTR1, AICDA, ALOX5, ALOX5AP, AMELX, ANGPTL3, ANXA5, APOA1, APOA2, APOA4, APOA5, APOB, APOBEC1, APOC2, APOC3,
APOE, CAD, CCL5, CCN6, CD14, CD28, CD36, CELSR2, CETP, CFH, CH25H, CHDH, COL9A1, COL9A2, COL9A3, COMP, CRABP2, CRP, CXCL8, CYP27A1, CYP7A1, EDN1, EEF1A2, EGF, EGFR,
EPHX2, ESR1, EXT1, EXT2, F13A1, F3, FGB, FTH1, GATA4, GCLM, GLB1, GPIHBP1, HDL3, HFE, HLP, HMGCR, HPD, HSPG2, ICAM1, IL10, IL18, IL1B, IL4R, IL6, INSIG2,
ITGB3, KIDINS220, KMT2A, KRT20, LCAT, LDLR, LDLRAP1, LIPA, LIPC, LITAF, LMF1, LPA, LPL, MIR33A, MIR33B, MMP1, MMP2, MMP3, MMP9, MPO, MRAS, MT1B, MTHFR, MTTP, MYBPC3,
MYLIP, NHS, NOS3, NPPA, NR3C1, NR4A3, NYNRIN, OCA2, OLR1, PCSK9, PEA15, PLA2G7, PLAAT1, POMC, PON1, PON2, POR, PTPRC, REN, SACS, SAR1B, SCARB1, SCN8A, SDC2, SELE,
SELP, SERPINE1, SGCG, SLC22A1, SLC2A1, SLCO1B1, SMARCA4, SREBF2, ST3GAL4, STAP1, STMN1, TBC1D9, TIMP1, TLR4, TNF, TNFRSF10A, TNFRSF10C, TNFRSF10D, TNFRSF13C, TNFSF10, TNFSF13B, TNFSF4, TNNT1, TRIB1, TYRP1,
USF1, VLDLR, VSX1
